Main olfactory bulb, outer plexiform layer
Mus musculus, Enrichr library Allen Brain Atlas

Set type: genes expressed above or below the brain average in a brain structure
Resource: http://www.brain-map.org/

Up-regulated or higher (301):
Abca1, Abcd3, Abl2, Ablim3, Acvr2b, Adamts19, Adamts5, Adcy8, Adgrf4, Adhfe1, Agbl5, Akap13, Alk, Alx3, Ampd2, Ankdd1b, Ankrd23, Ankrd34c, Ankrd45, Ankrd60, Ano4, Apol6, Apold1, Art1, Bace2,
Bard1, C11ORF65, C11ORF96, C14ORF180, C15ORF27, Cacng5, Capn6, Carmil1, Cask, Casp2, Ccdc134, Ccl11, Ccl24, Ccn2, Ccr3, Cd300a, Cdcp1, Cdh4, Cdhr1, Cdhr5, Cdkn1a, Cdkn1b, Ceacam1, Ces5a, Chd1,
Chml, Chst14, Chsy1, Cimap1c, Cldn5, Cldn7, Cln6, Ccr4, Cnpy1, Col24a1, Cox15, Cpa6, Cradd, Crhr1, Csdc2, Csn2, Ctbp2, Ctdsp1, CXORF23, CXORF66, CYP2J2, Dact1, Dcx, Dennd2b, Deptor,
Derl3, Hrh2, Dio2, Disp3, Dkk4, Dll1, Dlx2, Dlx6, Dmrtc2, Dock10, Dock7, Dpys, Egf, Ell3, Eomes, Fabp7, Fam135a, Fam184a, Fam20c, Fbln2, Fbxl7, Fbxo30, Fgf8, Filip1l, Fn1,
Fosb, Foxf1, Frzb, Fstl5, Fzd5, Galnt4, Garin2, Gcnt1, Gdpd3, Gdpd4, Gjd2, Gjd4, Gli3, Gnai3, Gng4, Gpr139, Gpsm1, Grip2, Gstcd, Hbp1, Hey2, Heyl, Hmgxb4, Hoxa10, Hsd17b14,
Hspb3, Hycc1, Igf1, Il1b, Il1rn, Inhba, Inppl1, Insyn2a, Ipo13, Islr, Itga6, Jup, Kank3, Kcnb2, Kctd21, Kifc3, Kitl, Krt14, Lama3, Lancl3, Lgr4, Lgr5, Lgr6, LHFP, Lhfpl3,
Lix1, Lonrf3, Lrch2, Lrp4, Lrp8, Lrrc1, Lrrc55, Ltbp2, Ly86, Mageh1, Map3k1, Map3k10, Med11, Mitf, Mmd2, Mmp25, Mpeg1, Mrgprg, Mtor, Myocd, Nav1, Nell1, Nmb, Nos2, Npc1l1,
Npffr2, Nphp1, Npr1, Nrtn, Ntn4, Ntsr2, Nudt16, Odam, Omp, Opn1mw, Or10p1, Or10w1, Or1q1, Ormdl1, Osr2, Otop2, Otud6a, Pacsin2, Patl1, Pax6, Pbx3, Pcbp3, Pcdh18, Pcdhb5, Pcdhga10,
Pcdhga9, Pde1c, Phf2, Phf6, Pitpnm3, Pkn2, Pknox1, Pla2g2e, Plekha1, Plekha2, Plin2, Plxna3, Ppfibp1, Ppm1j, Ppp3cc, Prim1, Prkg2, Prss36, Prss45, Prune2, Ptpro, Rab20, Rac2, Rapsn, Rasa2,
Rasa4, Raver2, Reg3g, Rgr, Rgsl1, Rhobtb3, Rnf183, Rspo3, Sack1b, Sall1, Sall3, Sash1, Scgn, Scn10a, Scyl2, Sdr42e1, Sebox, Sema3a, Sema3c, Sema3d, Sema6c, Slc16a8, Slc25a21, Slc4a4, Slc9a9,
SLCO1B3, Sntg2, Snx24, Sox4, Sp8, St6galnac3, Stxbp3, Syk, Syt10, Syt6, Tab1, Tbx2, Tbx21, Tbx6, Th, Tjp1, Tle2, Tlr1, Tmem168, Tmem229a, Tmem40, Tmod3, Tnfaip8, TP53BP2, Trdn,
Trem2, Trp53inp1, Trpm5, Tspan15, Tspan4, Tubgcp4, Txnrd3, Uba7, Ube2e3, Vamp7, Vasp, Vipr2, Vsig2, Vwa1, Wiz, Wnt3, Wnt7a, Xrcc3, Yes1, Zbtb7c, Zdhhc18, Zfp516, Zfp786, Zfp82, ZNF729,
Zscan12

Down-regulated or lower (300):
Abca2, Abca3, Abhd14b, Acsl1, Acsl3, Acta1, Actr3, Adam15, Adam23, Adgrl2, Adgrl3, Aff3, Agrn, Akap6, Akr7a5, Alcam, Ankrd24, Anln, Apbb1, Apbb1ip, Armc9, Armcx1, Arrdc3, Atp13a2, Atp5if1,
Atp8a2, Aurka, B4galt3, Bcap31, Bcl2l2, Bend6, Bin1, Bphl, Hpca, Cacna2d3, Calb1, Ccdc136, Cd99l2, Cdh7, Cenpw, Cer1, Chga, Chid1, Chrna4, Cmtm4, Cnr1, Cox7a2l, Cpeb2, Csrp1, Dad1,
Dbnl, Ddx39b, Dhrs1, Dip2a, Dnaja3, Donson, Dop1b, Dusp26, Dvl1, Dync1li2, E2f3, E2f6, Ece2, Ecel1, Edf1, Eef2, Eif2b1, Eif4g3, Eml2, Endod1, Enpp5, Epha8, Ephb1, Ephb2, Ephb6,
Esd, Etfa, FAM127C, Fam135b, Fam98c, fh, Flnb, Flot2, Fndc4, Frmd5, Fzr1, G3bp2, Gabarap, Gabbr2, Gas6, Gmfb, Gmppa, Gnas, Gng11, Gnpat, Gpr37, Gps1, Gramd1a, Grin3a, Gsk3b,
Guk1, H2az1, Hdac8, Hdlbp, Herc2, Hgsnat, Hmox2, Hmx3, Hoxd9, Hspa4l, Hspb8, Hspbp1, Hspd1, Hsph1, Htr1b, Htr2c, Ids, Isca1, Itfg1, Kazn, Kcnab1, KIAA0930, Kidins220, Mpp1, Kif5c,
Kifc2, Klc2, Klf7, Klhdc10, Kndc1, Leprotl1, Lmtk3, LOC100129361, Lonp2, Maea, Magee1, Map4k2, Mapk8ip1, Mapk8ip2, Mapk9, Mcam, Mcrip2, Megf8, Mfsd6, Mib2, Mmaa, Mpnd, Mrfap1, Mrpl20, Mrpl35,
Mycbp2, Myh11, Nae1, Nap1l2, Ncaph2, Ndn, Ndufa12, Ndufa2, Ndufa6, Ndufb8, Ndufs8, Ndufv2, Nefl, Nipa1, Nit2, Nmnat2, Nol12, Nop56, Nova1, Npas1, Npdc1, Nsg1, Nudc, Nudt11, Ogfod1,
Ola1, Olfm2, Omg, Oprl1, P4hb, P4htm, Pafah1b1, Pcsk1n, Pdcl3, Pdk3, Pex5l, Pglyrp1, Pgm2l1, Phf1, Pink1, Plscr3, Pnkd, Prepl, Psma6, Psmb1, Psmc2, Ptpn5, Ptprcap, Pttg1, Rab24,
Rab27b, Rab6b, Rab9b, Ran, Ranbp1, Rbms3, Reep5, Resp18, Rnf112, Rnf130, Rp9, Rph3a, Rpl10, Rpl26, Rpl27a, Rpl6, Rpl8, Rps11, Rps15, Rps16, Rps23, Rps24, RPS4Y1, Rps6, Rps7,
Rps8, Rragb, Scn4b, Sema4f, Septin10, Sez6l2, Sfn, Sgk1, Sgtb, Sin3b, Six3, Skp1, Slain1, Slc24a2, Slc25a11, Slc30a9, Slc35h1, Slc39a14, Slc6a15, Slc72a1, Slc9a6, Slit2, Smarca2, Snap47, Sncb,
Specc1, Spock1, Spryd3, Ssbp3, Ssh3, Ssr1, Sst, St8sia3, Stat5a, Stim1, Stmn3, Stmn4, Stoml2, Stx16, Sucla2, Suclg1, Sult4a1, Sumo1, Syt2, Tagln3, Tcea2, Terf2ip, Timm8b, Tm2d3, Tmx2,
Tnfrsf21, Tor1aip2, Tppp3, Tprg1l, Trim3, Trim32, Tro, Tspan6, Tubb2a, Ubfd1, Ubr4, Uchl1, Uhmk1, Usp14, Usp33, Usp9x, Vat1l, Vdac3, Vti1b, Wnt9a, Ywhab, Zdbf2, Zdhhc20, ZNF358, ZNF483
